Organism: Bos taurus
Source: Gene Ontology annotations
Aspect: biological process
Evidence codes: IEA electronic annotation; ISS sequence or structural similarity

Genes annotated directly (1):
- GATA3 (GATA binding protein 3): involved in, ISS

Genes annotated directly: involved in, IEA (4):
IL1RAP IL4 IRF4 SPHK2

GO term: positive regulation of interleukin-13 production
Any process that activates or increases the frequency, rate, or extent of interleukin-13 production.
Identifier: GO:0032736
Synonyms: positive regulation of IL-13 production; up regulation of interleukin-13 production; up-regulation of interleukin-13 production; upregulation of interleukin-13 production
Parent terms: is a positive regulation of cytokine production; is a regulation of interleukin-13 production
Regulates: positively regulates interleukin-13 production
